# GCH1

Organism: Homo sapiens
Source: miEAA, miRTarBase mature

microRNAs (15):
hsa-miR-124-3p, hsa-miR-4802-3p, hsa-miR-26b-5p, hsa-miR-1827, hsa-miR-490-5p, hsa-miR-192-5p, hsa-miR-1304-5p, hsa-miR-335-5p, hsa-miR-942-3p, hsa-miR-215-5p, hsa-miR-8055, hsa-miR-18a-5p, hsa-miR-1-3p, hsa-miR-494-3p, hsa-miR-6765-5p
